# U2-type prespliceosome

Organism: Candida albicans SC5314
Source: Gene Ontology annotations
Aspect: cellular component
Evidence codes: IBA biological aspect of ancestor; IEA electronic annotation

A spliceosomal complex that is formed by association of the 5' splice site with the U1 snRNP, while the branch point sequence is recognized by the U2 snRNP. The prespliceosome includes many proteins in addition to those found in the U1 and U2 snRNPs. Commitment to a given pair of 5' and 3' splice sites occurs at the time of prespliceosome formation.

Genes annotated directly (2):
- CAALFM_C104990CA (uncharacterized protein): part of, IEA
- MUD2: part of, IEA; IBA

Genes annotated directly: part of, IBA (11):
- CAALFM_C401280CA (uncharacterized protein)
- CAALFM_C403150WA (mRNA-binding U2 snRNP complex subunit)
- EXM2 (Exm2p)
- LSM7
- PRP11
- PRP39 (Prp39p)
- PRP40
- PRP42 (mRNA splicing protein)
- SMB1
- SMX2
- SNP1

Identifier: GO:0071004
Synonyms: major prespliceosome
Parent terms: is a U2-type spliceosomal complex; is a prespliceosome
